Organism: Caenorhabditis elegans
Source: WormEnrichr library Anatomic Associations WormBase 2018
Set type: genes associated with an anatomical structure

Genes (21):
- glr-4 (GLutamate Receptor family (AMPA))
- inx-8 (Innexin-8)
- npr-2 (G-protein coupled receptors family 1 profile domain-containing protein)
- syg-1 (Ig-like domain-containing protein;Synaptogenesis protein syg-1)
- fax-1 (Nuclear hormone receptor family member fax-1)
- ddr-2 (Discoidin domain-containing receptor tyrosine kinase B)
- cho-1 (High-affinity choline transporter 1)
- bnc-1 (Basonuclin zinc finger protein homolog)
- madd-4 (Protein madd-4)
- glr-5 (GLutamate Receptor family (AMPA))
- flp-11 (SPLDEEDFAPESPLQ-amide)
- unc-129 (BMP-like protein unc-129)
- sup-1 (Protein SUP-1)
- unc-3 (Transcription factor unc-3)
- ser-2 (G-protein coupled receptors family 1 profile domain-containing protein;Tyramine receptor Ser-2)
- unc-4 (Homeobox protein unc-4)
- del-1 (Amiloride-sensitive sodium channel subunit alpha;Degenerin del-1)
- exp-1 (Gamma-aminobutyric acid receptor exp-1)
- unc-8 (Degenerin unc-8)
- sng-1 (Synaptogyrin homolog 1)
- unc-17 (Vesicular acetylcholine transporter unc-17)

Set: SAB(WBbt:0005396)
